# NCI-H2126

Organism: Homo sapiens
Source: Harmonizome dataset Klijn et al., Nat. Biotechnol., 2015 Cell Line Gene CNV Profiles
Set type: cell line
Association: gene-cell line associations by copy number variation of gene across cell lines
Measurement: copy number variation by microarray

High copy number (655):
AQP4, ELAPOR2, CROT, LOC100505951, LOC100505932, DMTF1, TMEM243, CGB7, CGB8, CGB2, CGB1, SNAR-G1, SNAR-G2, CGB5, SNRNP70, KCNA7, NTF4, TRPM4, LIN7B, C19orf73, KCTD8, ABCB4, PPFIA3, HRC, RUVBL2,
LHB, CGB3, GRXCR1, GYS1, FTL, BAX, DHDH, TP53TG1, LOC100506827, LMX1B, GABRG1, SLC6A16, MIR4324, RAB3C, TULP2, PPP1R15A, CEP83, SNORD35B, RPS11, MIR150, RCN3, SNORD35A, SNORD33, RPL13A, SNORD34,
AQP4-AS1, CRACDL, SNORD32A, FLT3LG, ALDH16A1, NUCB1, FCGRT, CEP83-DT, PTH2, PIH1D1, GFY, SLC17A7, KASH5, UNC50, COA5, AFF3, PNKP, MIR4749, PTOV1, PTOV1-AS1, PLK2, GAPT, FAHD2B, TEAD2, GNPDA2,
DKKL1, PLEKHA4, PPP1R12C, FUZ, MED25, CD37, AP2A1, AKT1S1, MGAT4A, MIR548AE2, TNNT1, TNNI3, CPT1C, DNAJC6, INPP4A, JAK1, BEGAIN, SCAF1, BCL2L12, IRF3, RRAS, MIR5088, PRMT1, ADM5, CNGA3,
DNAAF3, BCL11B, WDR25, NOSIP, PRR12, PRRG2, TMEM86B, SYT5, PTPRH, WARS1, EPS8L1, LOC100506076, LEPROT, ANKRD36, TSKS, MAMSTR, RASIP1, YIPF7, GUF1, MIR5700, MIR668, MIR485, MIR134, MIR323B, RDH13,
HHIPL1, IZUMO1, NTNG2, SETX, MIR9-3, MIR9-3HG, FUT1, MIR496, MIR154, CYP46A1, FGF21, MIR1179, MIR377, MIR7-2, MIR3529, BEND5, SNORD45A, RABGGTB, SNORD45B, SNORD45C, LINC00523, ACADM, ISG20, FUT2, AEN,
HSD17B14, POLG, WLS, SERPINA2, UNC45A, HDDC3, MAN2A2, RHCG, GP6, PRKAA2, FYB2, MIR541, MIR369, MIR656, MIR409, MIR412, MIR410, FAM30A, ADAM6, BCAT2, ATG2B, RCCD1, PRC1, PRC1-AS1, LOC100130815,
ANPEP, GRM3, C14orf132, MESP2, MIR1262, SERPINA12, MESP1, BDKRB1, WDR93, VPS33B, SERPINA1, KIF7, PEX11A, PLIN1, FES, SERPINA3, MEG9, SERPINA4, LINC00052, SERPINA5, MSH4, FANCI, SERPINA9, BDKRB2, SLCO3A1,
ASB17, SERPINA10, MIR4507, SV2B, NBPF11, RNVU1-7, SERPINA6, SERPINA13P, LOC100129345, CLMN, CD160, PDZK1, GPHRA, LINC01550, ACAN, FURIN, TICRR, CCDC197, LOC100507472, OTUB2, SLC24A4, CHSY1, ALDH1A3, FAM181A-AS1, HAPLN3,
DICER1-AS1, MIR3173, MFGE8, LOC100509553, RLBP1, ABHD2, GSKIP, PCSK6, DDX24, PLXNC1, SNRPA1, BTBD7, LINC00928, PACS2, SELENOS, LOC100507437, MTA1, TEX22, CRIP1, CRIP2, MIR4506, ASB2, TEDC1, LYRM9, FAM181A,
ITPK1, RNF115, MIR4714, AK7, UBR7, NBPF12, LOC100505824, HYDIN2, SNHG10, LOC100507277, SCARNA13, DIO3OS, MIR4710, MIR1247, DIO3, GLRX5, GSC, PAPOLA, IGF1R, PCAT18, TMEM121, INF2, LRRK1, MGC27382, LYSET,
BLM, ITPK1-AS1, SPATA41, PPP4R4, COX8C, MOAP1, IFI27L1, ADAMTS17, ASAP1-IT2, FAM174B, FAM169BP, CPSF2, VRK1, GOLGA5, LOC728989, GON7, TMEM179, SERPINA11, SYNE3, RIN3, IFI27L2, NDUFB1, LETR1, ST8SIA2, IFI27,
CHD1L, RGMA, TBC1D17, SPATA8-AS1, SPATA8, TNFAIP2, PDIA3P1, EXOC3L4, CHGA, LGMN, LOC100507217, ARRDC4, LINC00923, CCDC88C, FMO5, PGPEP1L, MIR3175, KSR1, CHD2, MIR5194, LINC00930, PRKAB2, TMEM17, LGALS9, LINC00605,
PDE4B, SYNM, C15orf32, GPR68, ATXN3, TTC23, SLC25A47, TRIP11, ELK2AP, TDRD9, LRRK2, ATP5MJ, UNQ9370, LOC440313, TC2N, PPP1R13B, PPP1R13B-DT, ZFYVE21, NOS2, SNORA28, NR2F2-AS1, CYRIB, KIF26A, MIR1469, NR2F2,
CD93, CERS3, ASPG, LOC100134256, MIR203B, MIR203A, RD3L, DGLUCY, XRCC3, ABCC13, EIF5, KCNQ4, KLC1, FBLN5, MCTP2, HSPA13, TBC1D3P5, LINC00656, ASB9P1, CITED4, LOC100653084, LOC100507311, SNORA11B, TRMT61A, LRRC28,
LINC00221, CKB, LOC100505664, NRIP1, COA8, LOC100133862, BAG5, SAMSN1-AS1, LOC388813, CATSPERB, ASB7, MARK3, PPP4R3A, VWA3B, THBD, SAMSN1, LOC100128108, LINS1, LINC00624, RBM11, LOC643797, LOC100653245, LYSMD4, TM2D3, PTPRA,
TARS3, SSTR4, POTEG, LINC00924, GOLGA8VP, AVP, OR4F13P, WASH3P, OR4F4, FAM138E, MIR1302-10, DDX11L9, GSDMC, GNRH2, ENDOD1, MRPS26, OR4F15, OR4F6, ST6GALNAC3, DNM1P46, LINC00977, HAND2, SKCG-1, OXT, HAND2-AS1,
LOC100132078, DUXAP9, OR11H2, POTEM, LOC100653149, MIR4491, POU2AF1, FAM178B, TMEM45B, LINC00869, LOC642441, PPIAL4C, FAM231D, ZNF496, SESN3, LOC100129203, MIR3686, AGBL4, ARPC1A, ABCB1, LOC645262, LOC388692, LOC100293748, MYH16, OR2T8,
NLRP3, FCGR1CP, OR2L8, TRPC6, MIR3920, NLRP2, LRGUK, TRIM58, OR2W3, RNVU1-18, PRIMA1, YAP1, MIR4696, H3C13, H2AC18, H4C14, H3C14, UNC79, ADSS1, OR11L1, UGT2B17, LOC645166, H2BC18, FCGR1A, WNT11,
CFAP300, H2BC21, H2AC21, H2AC20, BIRC3, H2BC20P, H2AC19, H4C15, H3C15, POLD3, BOLA1, SV2A, SF3B4, MTMR11, AKR1B1, LOC284023, FAM180A, SLC35B4, SCARNA21, NBPF15, MMP13, PPIAL4E, FLJ37786, PPIAL4F, LEPR,
C14orf180, LOC100287896, CTSC, LIPT2, KCNAB3, TRAPPC1, FLG, MIR3916, MMP12, MMP3, GNG12-AS1, RAVER2, AKR1B10, MMP27, MMP8, AKR1B15, IRX1, WTAPP1, OTUD7B, MMP1, MMP10, CAPN5, OMP, MIR382, STRA8,
GRM5-AS1, LOC284933, CNTROB, GIPC2, TAFA5, ARPC1B, VN1R5, S100A2, S100A3, S100A4, CHRDL2, BPGM, PPIAL4D, RD3, S100A5, ICE1, PRSS23, SLC44A5, OR7E2P, LOC255654, HJV, S100A6, PLD1, NTRK3, LINC01019,
CHD3, S100A16, DAP3, COX7B2, MIR4535, OR4K1, NBPF14, ORC5, YY1AP1, ASH1L-AS1, MVB12B, POLR3GL, MSTO2P, TXNIP, ANKRD34A, S100A7P3, S100A14, S100A7A, S100A8, MSTO1, S100A13, S100A1, S100A7, GABRA2, ARHGAP8,
CHTOP, SNAPIN, ILF2, S100A12, NPR1, HBP1, RBM8A, GNRHR2, PEX11B, LOC100132057, LINC01138, IL6R, GABRA4, LIX1L, WSCD1, SHISAL1, PRR5-ARHGAP8, EFCAB6, LINC01310, S100A9, OR4K5, MPPED1, PGLYRP4, EFCAB6-AS1, GUCY2D,
KCNE3, ITGA10, GNAI1, OR4Q3, LCE6A, PRKAR2B, SULT4A1, OR4M1, GJA8, SMCP, MIR5087, TST, KCTD14, OR4K2, RBFOX2, RTL6, CCDC71L, OR4N2, PVALB, SPRR1A, SPRR4, IVL, MPST, MIR3667, LINC00898,
IFT27, INTS3, SLC27A3, LOC343052, TMOD4, PARVG, GPHRB, LOC284561, PLK5, SCNM1, TNFAIP8L2-SCNM1, PIK3CG, VPS45, LYSMD1, APC2, DAZAP1, RPS15, GABRB1, LINC00207, REEP6, C19orf25, ADAMTSL5, PCSK4, VPS72, KIAA0930,
CHKB-DT, LARGE-AS1, SAMM50, CHKB, NBPF9

Low copy number (906):
CELF2-AS1 NUDT12 PRSS53 ZNF668 USP6NL ZNF646 VKORC1 ACO1 RIGI TOPORS TZMP1 HCN2 AZU1 PALM PTBP1 MIR4745 MIR3187 PLPPR3 RNF126 PRSS57 FSTL3 POLRMT FGF22 MISP GABRB3
SNORD115-44 SNURF SNORD64 SNORD107 SNORD108 PWARSN PWAR5 SNORD109A PWAR6 SNORD116-25 SNORD116-27 PWRN1 SNORD116-26 SNORD116-28 SNHG14 SNORD116-29 SNORD115-47 SNORD115-48 PWAR1 NPAP1 SNRPN SNORD115-45 SNORD109B HERC2P2 CYFIP1
LINC00929 LOC100128714 GOLGA8IP NIPA2 GOLGA8S HERC2P7 GOLGA6L22 GOLGA8EP NIPA1 WHAMMP3 TUBGCP5 NDN UBE3A MAGEL2 GOLGA6L2 MKRN3 MIR4508 ELANE PRTN3 BSG ATP10A MIR4715 MIR4318 ALPK2 MIER2
MIR1302-11 WASH5P LINC01002 OR4F17 FAM138F MORN3 PLPP2 LOC283683 LOC729900 SNORD116-24 SNORD116-23 MIR3591 MIR122 ZBTB7C MLXIP TTR IL31 MYO5B FHOD3 ORAI1 LOC100652770 LRRC43 MIR4743 LOC100506691 RBM22P1
BCL7A CFAP251 INO80C ZNF532 LOC646778 SLC25A52 GAREM1 MEP1B LOC100127909 MIR3975 DSG2 DSG3 GOLGA8DP MIR4509-1 GOLGA6L1 TNFRSF11A MAPRE2 DTNA DSG4 MIR187 TPGS2 B4GALT6 MIR4304 DNAH10 ELP2
LOC100507091 SNORD58A SNORD58B PITPNM2 MIR3929 BCL2 GALNT1 ZNF271P ZNF24 ZSCAN30 ZNF396 ZNF397 SLC14A1 C18ORF21 RPL17 SLC39A6 MIR4527 RPRD1A WBP11P1 ZBTB7C-AS2 MIR4320 RNF125 CDH2 KLHL14 RPL17-C18orf32
SCARB1 DSG1 CXXC1 ERP44 RNF138 SIGLEC15 ZCCHC2 POLE MBD1 CCDC92 SETD1B TMEM120B LINC01089 RHOF EPG5 ST8SIA3 PSTPIP2 MOCOS ARK2N NT5DC3 DSC1 HPD RAX CTIF DSC3
CCBE1 PWRN2 ONECUT2 KIAA1328 MIR5188 UBC TRAPPC8 SNORD58C MIR1539 ATP5F1A HAUS1 DSC2 FBRSL1 C18orf32 GRP LINC00907 MIR4744 SKOR2 HDHD2 NOL4 GALNT9 IER3IP1 PXMP2 B3GNT4 SNORD115-43
ARL6IP4 OGFOD2 SERPINB12 LRP4 NEDD4L LOC100130238 ACAA2 STX2 KATNAL2 LINC01257 PIK3C3 EP400P1 CCDC178 ZNF664 ZNF664-FAM101A DDX51 TTC41P EP400 GALR1 CPLX4 SNORA49 MIR302F PUS1 ATP6V0A2 LOC338797 PSMD9
P2RX2 LRCOL1 ULK1 SMIM21 NOC4L KC6 PTGR3 PIAS2 BRI3BP RILPL1 MIR3908 TMED2 ABCB9 SCARNA17 DDX55 LOC100128840 LINC00485 DIABLO FECH FBXO15 MALT1 CFAP53 RNF152 ELOA3BP ELOA3DP
ELOA3P DHX37 SERPINB13 EIF2B1 MIR924HG ELOA2 CYB5A SYT4 PGAM5 LINC00908 KCNG2 ATP8B1 SETBP1 FZD10 FZD10-AS1 SERPINB5 ZNF236 SERPINB3 SERPINB4 TIMM21 PAH NARS1 SERPINB11 RIT2 MIR5583-2
MIR5583-1 SLC66A2 LOC100131655 LOC100505474 FLJ44313 DYM SEC11C TCTN2 SMAD2 RAN MIR924 MPHOSPH9 LMAN1 LOC400661 LOC100505549 LOC100505853 GTF2H3 PHLPP1 RBFA KDSR HSBP1L1 ASXL3 MIR4419B TXNL4A LOC100130938
LINC00226 LOC100130811 LINC01242 CDH20 ANKLE2 VPS33A ATP9B C12orf42 SNRNP35 RILPL2 SLC14A2 VPS37B HIP1R INVS LOC100293704 KMT5A MIR3652 SNORA37 HCFC2 GLT8D2 SKA1 SERPINB7 SOCS6 CHFR RAB27B
CDK2AP1 MTRFR CCDC62 SBNO1 PMAIP1 DENR HCAR3 HCAR2 HCAR1 CCDC68 LOC645321 LINC00305 LOC400654 VPS4B ZNF84 ZNF26 GOLGA3 ZNF140 ZNF407 C18orf63 IGF1 ZNF10 LOXHD1 RBFADN HSP90B1
IGHV1OR15-9 DYNAP MIR548AV ADGRD1 ZNF605 TMEM132D LOC100505797 LOC284294 CLIP1 ZNF407-AS1 TDG LOC732360 UQCC6 SPMAP2 TXNL1 CLIP1-AS1 SALL3 SERPINB8 NETO1 CNDP1 ZCCHC8 MBD2 ASCL1 LOC100128002 MBP
TMEM132C HMSD LINC01415 CHST9 SERPINB10 SERPINB2 PARD6G-AS1 LINC00939 LOC100130298 TCF4 MIR4529 CD226 PIWIL1 TSHZ1 RIMBP2 WDR7 KNTC1 RSRC2 MRO PIGN ADNP2 RTTN C18orf54 GLT1D1 ZNF717
MC4R DOK6 STARD6 ZNF268 CHD7 LOC400655 MIR3612 LINC00944 LOC100505817 LOC100128276 LOC339298 RELCH POLI MSC ANHX HACD4 SLC15A4 LINC00943 RAB2A LOC100505776 CBLN2 CA8 DCC LINC01630 LINC01301
LOC440117 CLVS1 TMX3 PRDM14 LOC100128554 DNAJC5B SLCO5A1 DSEL CDH7 LINC00507 SEPTIN7 EYA1 LINC02393 XPNPEP1 LYN REREP3 LOC643542 SLC44A3 CNN3 SNORD116-6 SNORD116-21 SNORD116-10 SNORD116-12 SNORD116-5 SNORD116-7
SNORD116-9 SNORD116-8 SNORD116-4 SNORD116-3 SNORD116-20 SNORD116-19 SNORD116-18 SNORD116-11 SNORD116-13 SNORD116-15 SNORD116-14 SNORD116-17 SNORD116-16 SNORD116-2 SULF1 LIPG ASPH HSP90B3P SDCBPP2 TIMP4 SNORD116-1 MIR1268A CCDC102B TRIM55 MIR378G
LINC00967 CRH TRAM1 SNORD116-22 LOC100507516 MIR5011 MIR4470 MEX3C LYPLA1 IFNW1 IFNB1 LINC00293 LOC100505718 ME2 MOB3B NCOA2 RNU6-39P SYN2 CFD SBF1P1 LOC286190 MRPL15 CPA6 IFNK LINC01299
LOC100505739 XKR9 XKR4 TCEA1 LOC729970 C8orf34 LOC100190940 RGS20 CXADRP2 LOC646214 RRS1-DT NF1P2 RRS1 ST18 LINGO2 OPRK1 LOC727924 CDH19 LACTB2 PREX2 MIR320B1 OACYLP CHCHD7 SDR16C5 IGSF3
ATP6V1H VXN TEK REXO6P LOC100505501 OR4M2 SOX17 RNU105C UBXN2B LMO4 TOX NSMAF CYP7A1 LOC100506255 SDCBP CLXN OR4N4 SPIDR MIR873 RFLNA IFNA21 LOC100287846 LINC00968 FAM110B EQTN
OR4N3P LRRC8D MIR876 CDC7 PPP1R42 LOC642131 LOC100129098 LOC286189 LPAR3 ADHFE1 PCMTD1 MOS NKAIN3 FAM194C ELAC1 SDR16C6P LOC286177 GGH TTPA PLAG1 PENK C9orf72 DDAH1 ATP1A1-AS1 ATP1A1
MCOLN2 ARMC1 LRRC8C RPS20 PDE7A CHEK2P2 LINC01364 C8orf44-SGK3 SGK3 SNORD54 SNAI2 PRDX3 ALKAL1 C8orf44 LINC00588 PTTG3P PRKDC IFNA4 IFNA17 AACS VCPIP1 RB1CC1 RP1 BPNT2 CD2
SNHG6 SNORD87 TCF24 CCDC174 MCMDC2 OSBPL10-AS1 PXDNL IFNA14 IFNA7 IFNA10 TMEM132B NKX1-2 TRIM45 MCOLN3 CASP7 NPBWR1 TGS1 PNLIPRP2 YTHDF3 PARD6G LOC100506459 MTFR1 LOC100287651 LINC01289 DNAI3
IFNA16 IFNA22P CACUL1 DENND10 MCM4 LOC286178 MYBL1 UBE2V2 ARFGEF1 FGFR2 SNORD115-41 VAX1 SNORD115-40 SNORD115-39 SNORD115-14 SNORD115-16 SNORD115-17 SNORD115-21 SNORD115-20 SNORD115-23 SNORD115-22 SNORD115-25 SNORD115-24 SNORD115-27 SNORD115-26
SNORD115-29 SNORD115-28 SNORD115-36 SNORD115-37 SNORD115-33 SNORD115-30 SNORD115-31 SNORD115-18 SNORD115-19 SNORD115-15 PWAR4 SNORD115-34 SNORD115-35 SNORD115-32 SNORD115-38 SNORD115-10 SNORD115-11 SNORD115-13 PNLIPRP1 SNORD115-12 ALG14 MIR4423 IFT74 LINC02915 EIF3A
SNORA19 LOC646626 TMEM68 BOD1L2 ADD3-AS1 SPMIP5 MXI1 CRELD1 MIR4682 SFXN4 ADRB1 LINC00251 NANOS1 ST8SIA5 SNORD115-42 BAG3 FANK1 CSPP1 LRP1B SSX2IP FGD5P1 CTBS PPDPFL LINC01555 CCK
PDZD8 DSTNP4 MIR124-2 MIR124-2HG PLAA CD58 MADCAM1 MIR4483 PLEKHS1 MIR548AC SH3BP5 C2CD4C GEMIN8P4 CAAP1 IFNA5 CEBPD LRRC8B LRRC8C-DT LOC401463 BHLHE22 ZNF326 SAMD13 UOX DNASE2B TEX36
LOC283038 TLCD4 CIMAP1D CLIP4 HRH1 FLJ37035 MMP21 EDRF1 CYP7B1 UROS SNORD115-1 SNORD115-2 FLJ31662 F3 SH3GLB1 LINC00867 LOC100505940 CELF2 SHC2 DHX32 ARHGAP29 KLHL9 TLCD4-RWDD3 ARMS2 MIR4484
BCCIP WDR11-DT BCL10 XIRP1 VGLL4 GPAM LRRC19 TRAK1 MIR760 TRANK1 SMNDC1 IFNA13 DMBT1L1 FAM204A CLCA1 SNORD115-9 TIAL1 SNTG1 COLQ LOC149351 TSEN2 TRUB1 TDRD1 CLCA4 IFNA6
IFNA2 LOC100507464 FHIP2A DNTTIP2 NUP210 ABCD3 IRAK2 MIR4270 CLCA3P MIR2110 CCDC186 CD101 SNORD115-7 SNORD115-8 LOC100133039 BARHL2 PLEKHA1 TPGS1 EAF1 RPF1 ZDHHC6 SNORD115-3 MIR942 CLCA2 SPATA1
GNG5 SNORD115-6 HS2ST1 BRDT TTF2 GFI1 RAD18 C1orf52 LINC01349 LMCD1-AS1 CDC14A TSPAN2 INPP5A LSM3 PALMD FRRS1 GPR88 OSBPL10 GOLGA6L6 HERC2P3 GOLGA8CP INSYN2A CASQ2 SYDE2 INPP5F
SMC3 CAND2 VCAM1 KLHL40 HHATL GCLM RWDD3 ZNHIT6 SELENOF DCLK3 ODF2L IFNA1 IFNA8 ABLIM1 ABCA7 EXTL2 SNORD115-4 LINC01193 ZNF644 SNORD115-5 MIR5701-2 MIR5701-1 FAM24B-CUZD1 FAM24B MIR3941
TMEM43 CHCHD4 OAT ADD3 LIMD1 CNN2 VTI1A ENO4 RBSN SORCS1 GBP1P1 GBP6 COL24A1 FGD5-AS1 XPC LOC399815 NR2C2 MIR3118-4 POTEB2 LINC01168 BTBD8 CUZD1 MRPS25 RTCA S1PR1
NBEAP1 EVI5 RPAP2 SPRNP1 MOBP MIR553 IFNE ZNF662 ERLIN2 MIR31HG EPHX4 C1orf146 NHLRC2 MCMBP SEC23IP FAM24A NKX6-2 BNIP3 SCN10A LOC100506422 METTL6 PNLIP RTCA-AS1 DCLRE1A MTG1
TTLL7 KRABD1-AS1 KRABD1 DIPK1A HFM1
